Dual-specificity tyrosine-phosphorylation regulated kinase 1B (DYRK1B)
Therapeutic Target Database, patented-recorded target

Gene: DYRK1B
Synonyms: Minibrain-related kinase; MIRK; Dual specificity tyrosine-phosphorylation-regulated kinase 1B
Class: Kinase
EC number: EC 2.7.12.1
Function: Enhances the transcriptional activity of TCF1/HNF1A and FOXO1. Inhibits epithelial cell migration. Mediates colon carcinoma cell survival in mitogen-poor environments. Inhibits the SHH and WNT1 pathways, thereby enhancing adipogenesis. In addition, promotes expression of the gluconeogenic enzyme glucose-6-phosphatase (G6PC). Dual-specificity kinase which possesses both serine/threonine and tyrosine kinase activities.

Drugs by highest clinical status
Patented: PMID28766366-Compound-Scheme2WO2012/098065bottom (inhibitor); PMID28766366-Compound-Scheme7WO2012/098070upper (inhibitor); PMID28766366-Compound-Scheme9EHT1610 (inhibitor); PMID28766366-Compound-Scheme9EHT5372 (inhibitor); PMID28766366-Compound-Scheme25-2 (inhibitor); PMID28766366-Compound-Scheme2WO2012/098065upper (inhibitor); PMID28766366-Compound-Scheme7WO2012/098070bottom (inhibitor); PMID28766366-Compound-Scheme4Upper (inhibitor); PMID28766366-Compound-Scheme25-3 (inhibitor); PMID28766366-Compound-Scheme9EHT3356 (inhibitor); PMID28766366-Compound-Scheme25-4 (inhibitor); PMID28766366-Compound-Scheme9EHT6840 (inhibitor); PMID28766366-Compound-Scheme5 (inhibitor); PMID28766366-Compound-Scheme9EHT9851 (inhibitor); PMID28766366-Compound-Scheme4Bottom (inhibitor); PMID28766366-Compound-Scheme14BINDY (inhibitor); PMID28766366-Compound-Scheme21Left (inhibitor); PMID28766366-Compound-Scheme21Right (inhibitor)
Investigative: WO2013026806C72  (inhibitor); PMID24900699C68 (inhibitor); PMID23642479C17 (inhibitor)
